Disease: White eyelashes
Species: Homo sapiens
Database: DisGeNET, all sources
UMLS: C1836736
Class: Finding

Score 0.1 to 0.3 (8):
- EDN3 (endothelin 3)
- EDNRB (endothelin receptor type B)
- KIT (KIT proto-oncogene, receptor tyrosine kinase)
- MITF (melanocyte inducing transcription factor)
- PAX3 (paired box 3)
- SNAI2 (snail family transcriptional repressor 2)
- SOX10 (SRY-box transcription factor 10)
- MLPH (melanophilin)
